ATPase phospholipid transporting
Homo sapiens, HGNC gene groups

Identifier: HGNC group 1210
Parent terms: subgroup of P-type ATPases

Members (22):
ABCA1, ABCA12, ABCA3, ABCA4, ABCA7, ABCB1, ABCB4, ATP10A, ATP10B, ATP10D, ATP11A, ATP11B, ATP11C, ATP8A1, ATP8A2, ATP8B1, ATP8B2, ATP8B3, ATP8B4, ATP8B5P, ATP9A, ATP9B
